Experiment (factor, PMID, method, cell type, species): ETS2 20176728 CHIPCHIP TROPHOBLASTSTEMCELLS MOUSE
Species: Mus musculus (genes given as human orthologs)
Database: ChEA3, literature ChIP-seq library
Content: genes bound by the factor in one published ChIP-seq study

Putative targets (179):
ABCB8 ACSM2A ACTR3 AEN AFMID AGAP2 AIFM1 AKTIP ANKS3 AP3M1 APBB2 APOF ARSA ARX ATF3 ATG7 ATP5MG ATP8B3 BCL9 CADM3 CAPS2 CCT3 CD5L CDC42EP3 CDYL
CENPU CHIC2 CHMP5 CISD1 CITED1 CITED2 CLRN1 CMTM8 CNDP2 CNOT8 CNTNAP2 COASY COQ8A CRH CRTC3 DHRS7 DNAJC10 DTX3 DYNC1LI1 EFNB3 EHMT2 EIF3D EIF4ENIF1 ELL EMX2
EPHB1 EPOR EPS15 EXOSC2 EXT2 EXTL1 FAM3D FBXL12 FKBP14 FOXJ2 FOXK1 FOXO3 G3BP2 GALNT17 GALR1 GCLC GDPD5 GHDC GLI1 GPC6 GRB7 HYAL2 INTS10 INTS4 ITGA3
ITGB1BP1 KCNJ4 KCNK3 KDELR3 KDSR KGD4 KLF5 KLF7 KRT19 LAMB2 LARGE1 LIMA1 LNPEP LNX2 LSM8 MAK16 MBP METTL17 MGAT5 MICAL2 MINPP1 MMP17 MNT MRPL52 MTPN
MUC20 NCAM1 NDEL1 NEDD4L NFATC1 NFATC4 NFKBIZ NIPSNAP1 NOTCH3 ORAI1 OSBPL3 OSBPL5 P3H3 PAN2 PAOX PCDHGB1 PDE8A PFKFB2 PIGM PIGV PIP4K2C PLCG2 PLEKHM1 POFUT3 POR
PRDM16 PRPF3 PRPF4 PSMA6 PTMA PTPN3 RAB5B RAP2A RAP2B RBM26 RCE1 RNASE4 RNFT2 RTBDN RTKN SCAMP1 SEMA6A SFXN5 SHMT1 SIAH2 SLC12A7 SLC25A51 SMARCD2 SNAPIN SNRPD2
SOS1 SPRED2 SPRY1 SSRP1 SWAP70 SYT7 TAGLN2 TLE3 TM9SF2 TMEM121B TRIM31 TSPAN31 TUFM TUT7 UBAP1 UBC UNC5A USP2 USP3 USP48 WDR74 WWOX XBP1 YBX3 ZBTB7B
ZCCHC14 ZFAND2B ZMIZ1 ZSWIM1
